# GOBP_BONE_MINERALIZATION

Organism: Homo sapiens
Source: MSigDB 2026.2.Hs, GO biological process

bone mineralization

Members (95):
- WNT4 (Wnt family member 4)
- ACVR2B (activin A receptor type 2B)
- AHSG (alpha 2-HS glycoprotein)
- NELL1 (neural EGFL like 1)
- ATF4 (activating transcription factor 4)
- PTN (pleiotrophin)
- CCDC154 (coiled-coil domain containing 154)
- TUFT1 (tuftelin 1)
- TMEM119 (transmembrane protein 119)
- CCL3 (C-C motif chemokine ligand 3)
- MGP (matrix Gla protein)
- SRGN (serglycin)
- MINPP1 (multiple inositol-polyphosphate phosphatase 1)
- BMPR1B (bone morphogenetic protein receptor type 1B)
- NOTUM (notum, palmitoleoyl-protein carboxylesterase)
- ALOX15 (arachidonate 15-lipoxygenase)
- S1PR1 (sphingosine-1-phosphate receptor 1)
- FZD9 (frizzled class receptor 9)
- PTK2B (protein tyrosine kinase 2 beta)
- KL (klotho)
- ALOX5 (arachidonate 5-lipoxygenase)
- TXLNG (taxilin gamma)
- ANO6 (anoctamin 6)
- OSR1 (odd-skipped related transcription factor 1)
- EIF2AK3 (eukaryotic translation initiation factor 2 alpha kinase 3)
- BMP2 (bone morphogenetic protein 2)
- SLC8A1 (solute carrier family 8 member A1)
- CER1 (cerberus 1, DAN family BMP antagonist)
- TENT5A (terminal nucleotidyltransferase 5A)
- DDR2 (discoidin domain receptor tyrosine kinase 2)
- SLC24A3 (solute carrier family 24 member 3)
- LGR4 (leucine rich repeat containing G protein-coupled receptor 4)
- ALPL (alkaline phosphatase, biomineralization associated)
- LEP (leptin)
- CCN1 (cellular communication network factor 1)
- BMP6 (bone morphogenetic protein 6)
- TWIST1 (twist family bHLH transcription factor 1)
- STATH (statherin)
- MEF2C (myocyte enhancer factor 2C)
- ADGRV1 (adhesion G protein-coupled receptor V1)
- ACVR2A (activin A receptor type 2A)
- RXRA (retinoid X receptor alpha)
- ACVR1 (activin A receptor type 1)
- IGF1 (insulin like growth factor 1)
- BMP7 (bone morphogenetic protein 7)
- ISG15 (ISG15 ubiquitin like modifier)
- BGLAP (bone gamma-carboxyglutamate protein)
- P2RX7 (purinergic receptor P2X 7)
- LTF (lactotransferrin)
- PTHLH (parathyroid hormone like hormone)
- MMP13 (matrix metallopeptidase 13)
- PRICKLE1 (prickle planar cell polarity protein 1)
- ENPP1 (ectonucleotide pyrophosphatase/phosphodiesterase 1)
- CLEC3B (C-type lectin domain family 3 member B)
- NBR1 (NBR1 autophagy cargo receptor)
- IBSP (integrin binding sialoprotein)
- RFLNB (refilin B)
- FBXL15 (F-box and leucine rich repeat protein 15)
- SGMS2 (sphingomyelin synthase 2)
- MIR208A (microRNA 208a)
- PTH (parathyroid hormone)
- VDR (vitamin D receptor)
- BMP4 (bone morphogenetic protein 4)
- RXRB (retinoid X receptor beta)
- BCOR (BCL6 corepressor)
- BMPR1A (bone morphogenetic protein receptor type 1A)
- FGFR2 (fibroblast growth factor receptor 2)
- ACTN3 (actinin alpha 3)
- RFLNA (refilin A)
- OSR2 (odd-skipped related transciption factor 2)
- PKDCC (protein kinase domain containing, cytoplasmic)
- PHOSPHO1 (phosphoethanolamine/phosphocholine phosphatase 1)
- ZBTB40 (zinc finger and BTB domain containing 40)
- SLC20A2 (solute carrier family 20 member 2)
- ASPN (asporin)
- SPP1 (secreted phosphoprotein 1)
- BMP2K (BMP2 inducible kinase)
- ATP2B1 (ATPase plasma membrane Ca2+ transporting 1)
- FGFR3 (fibroblast growth factor receptor 3)
- GPM6B (glycoprotein M6B)
- ADGRG6 (adhesion G protein-coupled receptor G6)
- SMAD3 (SMAD family member 3)
- TRPM4 (transient receptor potential cation channel subfamily M member 4)
- ECM1 (extracellular matrix protein 1)
- CYP27B1 (cytochrome P450 family 27 subfamily B member 1)
- TFAP2A (transcription factor AP-2 alpha)
- BMPR2 (bone morphogenetic protein receptor type 2)
- GREM1 (gremlin 1, DAN family BMP antagonist)
- SBDS (SBDS ribosome maturation factor)
- CCR1 (C-C motif chemokine receptor 1)
- ANKH (ANKH inorganic pyrophosphate transport regulator)
- IFITM5 (interferon induced transmembrane protein 5)
- FGF23 (fibroblast growth factor 23)
- ATRAID (all-trans retinoic acid induced differentiation factor)
- FBN2 (fibrillin 2)

Exact source: GO:0030282
